Gene list: PRKAR2B
Organism: Homo sapiens
Source: Harmonizome dataset KEA Substrates of Kinases
Set type: kinase
Association: substrate-kinase associations from low-throughput or high-throughput phosphoproteomics data
Measurement: association by data aggregation
protein kinase, cAMP-dependent, regulatory, type II, beta. cAMP is a signaling molecule important for a variety of cellular functions. cAMP exerts its effects by activating the cAMP-dependent protein kinase, which transduces the signal through phosphorylation of different target proteins. The inactive kinase holoenzyme is a tetramer composed of two regulatory and two catalytic subunits. cAMP causes the dissociation of the inactive holoenzyme into a dimer of regulatory subunits bound to four cAMP and two free monomeric catalytic subunits. Four different regulatory subunits and three catalytic subunits have been identified in humans. The protein encoded by this gene is one of the regulatory subunits. This subunit can be phosphorylated by the activated catalytic subunit. This subunit has been shown to interact with and suppress the transcriptional activity of the cAMP responsive element binding protein 1 (CREB1) in activated T cells. Knockout studies in mice suggest that this subunit may play an important role in regulating energy balance and adiposity. The studies also suggest that this subunit may mediate the gene induction and cataleptic behavior induced by haloperidol. [provided by RefSeq, Jul 2008] (NCBI Entrez Gene Database, 5577)
Link: http://www.ncbi.nlm.nih.gov/gene/5577

Genes (3):
LASP1 PRKAR2A PRKAR2B
